# synaptophysin

Organism: Homo sapiens
Source: Harmonizome dataset GeneRIF Biological Term Annotations
Set type: biological term
Association: gene-biological term associations from literature-supported statements describing functions of genes
Measurement: association by literature curation

Genes (26):
NKX2-1, OPRM1, VIM, KRT20, YWHAZ, VEGFA, SYPL1, KIT, CHGB, SLC17A7, SYNPR, NCAM1, GAD1, INHA, CTNNB1, CHGA, ITM2B, SNAP91, VAMP2, TP63, MAPT, REST, PDGFRA, APOE, SYP,
SNAP25
